GO term: G-quadruplex RNA binding
Species: Caenorhabditis elegans
Database: Gene Ontology annotations
Description: Binding to a G-quadruplex RNA structure, in which groups of four guanines adopt a flat, cyclic hydrogen-bonding arrangement known as a guanine tetrad.
Identifier: GO:0002151
Synonyms: G quadruplex binding; G quartet RNA binding
Parent terms: is a RNA binding
Aspect: molecular function
Evidence codes: IEA electronic annotation

Genes annotated directly (1):
- mcrs-1 (FHA domain-containing protein): enables, IEA
